Organism: Homo sapiens
Source: DSigDB
Evidence: text mining of abstracts

Genes named with it (2):
- MMP2 (matrix metallopeptidase 2): PMID 23098139, 19915515, 20648565, 21325621, 20382206, 22712465
- MMP9 (matrix metallopeptidase 9): PMID 23098139, 21777561, 21777561, 22349360, 22712465, 20593020

Compound: Marimastat
